Organism: Homo sapiens
Source: Enrichr library Rare Diseases GeneRIF ARCHS4 Predictions
Set type: genes associated with a disease
Resource: https://www.ncbi.nlm.nih.gov/gene/about-generif

Genes (200):
TUBB6, ARF3, LMNB2, GSR, TBC1D2, APLP2, YBX1, AP2B1, CTSD, TWF1, CCNA2, XPOT, FAM168B, NDST1, NCAPG2, ARCN1, CNOT1, IARS2, EIF3B, CLIC4, MMP14, PTPN11, KDELR2, HSPA9, STIP1,
ITGB1, NRAS, PGD, GANAB, PDIA4, CERS2, GNS, SP1, IRAK1, IPO7, DDB1, ZDHHC7, CAPRIN1, CRTAP, ANKRD52, TRIP12, CTNNA1, ANXA2, ACTR2, KPNB1, SDF4, HNRNPL, CEP55, MAPKAP1, COPG1,
COPA, VCP, ARF1, FLNA, CHMP4B, TPX2, LRRC59, NIBAN2, TUBB4B, RAB5C, HEXB, UBQLN1, ANXA5, PLCB3, UBE2E1, UBE2Z, USP5, CALR, PDIA3, PICALM, S100A11, KIFC1, RHOC, CAPG, RAB35,
SZRD1, FKBP4, JPT2, ADAM9, LAMP1, ANO6, HNRNPUL1, TLN1, ACTR3, EIF4H, PDCD6IP, PES1, SRXN1, ISY1-RAB43, FLII, PI4K2B, ARHGAP11A, INCENP, RNF145, SMG5, RAD23B, PTPA, TPD52L2, NOMO1, SENP3,
PRPF8, BLTP2, TXNRD1, LMNA, IL13RA1, PSMD3, GARS1, GRN, GPR107, SSRP1, LASP1, UHMK1, CYFIP1, ADIPOR2, NCAPD2, MYO1C, PTBP1, KIF5B, ACTN4, KIF20A, CHTF8, ZFP91, AP1S1, CAPZB, RAB1B,
GNB1, NOP9, SNX12, CDC42BPB, NACC1, ANLN, EIF4G1, HDLBP, CANT1, PRC1, RNPEP, UPF1, MYOF, CTNNB1, SLC25A24, CAPN2, SLC39A7, SMARCD2, ZNF664, AKT1, SURF4, NAA50, NCEH1, SPAG5, PIP5K1A,
ZDHHC5, CCDC47, BPNT2, MLEC, RPN1, YKT6, WDR1, GNG12, CANX, TFDP1, PTTG1IP, MTPN, TRAM1, TPM4, PI4K2A, TFRC, P4HB, ATAD2, CSDE1, LMNB1, CCND1, U2AF2, ETF1, ACTN1, CTSZ,
CAPNS1, PSMD2, GCN1, FUBP3, TM9SF3, TRAF7, MYH9, EHD4, SUPT6H, VDAC1, TCF19, AP2M1, APH1A, PPIA, HDGF, ATP13A3, SLC4A2, FAM120A, NUP205, CDC50A, PRPF19, ICMT, SEC61A1, UBE3C, PKM

Set: Clostridium sordellii
